# PMC8488223-Table 1.XLSX-Down MX Fold -2-Ensembl

Organism: Homo sapiens
Source: Enrichr library Rummagene signatures
Set type: gene sets mined from supplementary tables of open-access papers
Resource: https://rummagene.com/

Labelled down (1258):
OTULINL, FAM47E, GPN2, CCDC28B, TRIT1, MIOS, RPL35A, PPIP5K2, STYXL1, BHLHE40, TPCN1, PCGF3, FLAD1, PSME1, RIOK1, KLHL6, USP33, ODR4, LSM3, TRIM13, SIGLEC6, PPWD1, ELP2, CD83, DUSP4,
SLC36A4, EIF3G, WASF1, TMC6, SCAND1, TLE5, XPC, FAM13B, VPS25, EPAS1, COX19, YIF1A, NAV2, MOSPD2, NAA10, UVRAG, C1GALT1C1, HARS2, SNX2, CHMP1B, TADA1, BTBD6, FANCA, ASB7, HASPIN,
DUSP7, CCNA1, DDX41, SMIM10L1, PLEKHA8, SFXN1, ADSS2, ZNF107, CASP3, ZNF91, UTP15, VTA1, COQ8A, CDC6, ADGRE1, RMND1, LYPLA2, FANCI, TSPYL1, CACNA2D4, TPCN2, MRPL17, NEMF, IDH3G, XKR8,
XRCC3, SLC11A2, DOK1, PPARA, SAYSD1, YTHDC2, HMGCL, NAA30, ZNF394, TMEM184C, TAF9, DHX57, MTRF1L, PM20D2, ZNF729, TFRC, XXYLT1, PCBD1, ATRIP, RNF185, RAB20, EOLA2, PHF6, ZFYVE16, TYSND1,
PELO, SLC7A6, LPCAT2, CDC34, IDH3A, RXRA, KNL1, CCDC90B, FOXO4, HINT1, NSL1, NCK1, BCOR, PXYLP1, PLEKHO2, WBP4, CBR1, GNAQ, FAM47E-STBD1, SUPV3L1, HMG20B, HMGCS1, CAB39, ZNF438, SEC11C,
PPIL1, DCBLD2, AGFG1, CISH, EEIG1, B3GNT2, TTF1, RAP1GAP2, SRF, UPRT, FUNDC2, DHX36, SLCO4A1, ELOC, ATG16L1, ORC6, MFSD2A, MIER3, IKZF5, METTL8, SPPL2B, MRM1, ASCC2, GLS, LARP1B,
BCL2A1, DDI2, PATZ1, PDCD5, ZNF276, TUG1, ERI3, HYCC2, DCAF6, DNAJB1, LRIF1, SLC37A1, TAF1B, PTGS1, SMARCE1, MRPL46, CBFB, PAK1IP1, SKP1, GPR34, SMN2, MECR, SNUPN, PUS7, ELL,
LFNG, PLEKHF2, RAD9A, SCPEP1, RIMOC1, SLC4A11, EIF2B2, SSNA1, PPP1R10, SNX5, PHF11, VGLL4, KIAA1191, TM9SF1, NWD1, SNRNP70, BCKDHB, GMPPA, TAF9B, HDAC7, PLK4, NIN, PABPN1, TENT5A, CIPC,
METTL2B, MRFAP1L1, MGST1, CRACR2A, SP110, COMMD7, KCTD5, RORB, DCLRE1A, RTCA, RNF8, TBCB, TIMM10B, RBM19, ALG9, MT2A, ATP5F1D, EXOSC1, ENDOD1, NCS1, EOLA1, FSTL3, PIAS2, ATAD3B, ZBTB1,
SUN1, CPTP, INTS4, VARS2, RABEPK, CD320, COMMD2, PPME1, GCLM, RNF115, RELL1, PSMC5, EYA3, PARP6, TRAF4, PPP1R13B, OFD1, URGCP, GNB5, SLC43A1, ADH5, XK, RAP2B, ZFP36, DGKE,
DPH3, ATAD3C, CELF2, CAAP1, ENY2, TSPYL6, TAF7, NAIF1, JMJD4, PILRB, PEX11B, PANK3, GON4L, LGALS12, TLE4, SEPTIN3, ATL2, HOXA13, LTO1, PCCB, PIP4K2C, BLOC1S3, SBDS, NBEAL2, CACUL1,
PARPBP, SETD7, CD47, SERPINB8, ARHGAP18, TBCA, SURF6, RAD51AP1, MYO1C, DTWD1, ZNF407, ZNF706, MPHOSPH8, SETD3, ADD3, UTP11, FASTKD5, WDR48, ZNF768, ZBTB34, PRRC1, SS18L1, RUSF1, GBP3, RALGAPB,
EIF1AD, ZSCAN25, GPALPP1, ZNF558, COPG2, TBK1, SUZ12, ASPNAT, HSPA8, SLC31A1, TOP1MT, ETV3, FAM3C, PHF1, CIAO2B, KIAA0232, UBR7, OGFOD1, CYP27B1, NDUFA8, SACK1D, SLC35E1, NOCT, PIP5K1A, TENT4B,
ACD, LZTS2, KAT6B, DHCR7, SHQ1, ZW10, TLR4, AUP1, BANF1, HEATR6, TRMT13, DHPS, CSTF2T, LNPK, MAPKAP1, GLIPR1, UPP1, SLC4A8, UNK, NDUFB7, ASH1L, GID4, TIMM17A, NUB1, GPR65,
SNRK, PACSIN3, SRRT, USP47, TNRC6A, HPS6, PNPLA2, PPM1F, CHTF8, BORCS7, DTYMK, RABIF, BSDC1, SLC17A5, INO80D, VPS35, FAM156A, MED14, CLPTM1, KBTBD7, DCLRE1B, RNF4, UBXN6, MFAP1, CRKL,
KANK1, DDX56, AHDC1, ZNF641, SEPTIN8, PDLIM7, SPAST, OTUD1, RPRD1A, RPS6KB1, TARS2, BMAL1, CCDC136, CCDC15, FOXN2, SELENOK, SSR4, LRRC40, NREP, SERTAD3, CERK, BLOC1S6, KRR1, ZXDC, DGKH,
HLCS, LEMD3, TCF19, SRXN1, MPHOSPH10, TMSB10, CHST14, INPP5F, RABGGTB, SOX4, CTDSPL, RPA2, TSLIG3A, HMG20A, ZMYM6, PRKAR1B, DCXR, CDS2, WDCP, PNKP, PNPLA8, APPL2, CNP, NDUFA13, FBXL18,
HDAC8, LIN7C, DERPC, CALML4, DNAJA2, LRP3, ORC3, SHLD1, SMARCD2, LRP5, ARMC8, EPM2AIP1, PEX19, ANKRD13C, THEMIS2, ABHD3, CPT1B, SLC25A44, ERCC4, COMMD9, PLEKHA8P1, GMFB, NDUFB4, TRA2A, SATB2,
OTUD5, LACC1, SETD5, GCLC, DCTN6, CUEDC1, MUC1, TIMELESS, PMVK, PDXK, IQSEC1, PCIF1, RAB32, ITM2C, PHLPP1, TTC7A, SUCLG1, ZC3H6, AK3, PCYOX1L, ITPA, LIG4, LRRCC1, HAUS7, STAT5B,
PRKAB2, SHOC2, TMC8, CEBPA, CENPI, SPATA2, CCDC25, PPP2CA, CISD2, TMCO1, FCGR2A, NR2C1, LMO2, MPND, RNF216, DECR1, DDX55, CMIP, HACL1, DERA, CHERP, TM2D2, GALK2, KLC1, MRPS7,
MEPCE, VPS13A, SMAD3, GIT1, PALS1, SEC23A, CD101, EIF1AX, ST8SIA4, UBXN7, TBC1D2, SMPD1, NAA15, DOK2, EBP, BST1, PI4KA, GPATCH4, EDC3, FNTB, CIDEB, METTL23, EFR3A, SLBP, ATPAF2,
MRTO4, NME1-NME2, MON1B, LSM10, GIT2, SRI, NGDN, SMS, MTFMT, MZT2B, RCHY1, PNKD, NMI, DNAJB14, ZNF136, BIRC2, ACAP1, NPRL2, NAF1, KLHL21, DEDD2, STMN3, MLXIP, WSB1, EPC2,
SLC61A1, BRD10, PCCA, OSBPL3, GINS1, VAMP2, LSM2, RSRP1, OTUD4, ENOPH1, TEX10, MRTFA, BORA, ZNF557, FNBP4, TEP1, RPP25, FABP5P3, FAM91A1, DMXL1, REXO1, FTO, TRIM14, CDK5, RABL3,
SAFB2, COMMD4, PCYT2, FBXO31, NEURL4, PTPMT1, COQ2, SORT1, CHPF2, FCGR1BP, IL21R, GBA2, PIAS3, DTX2, CPSF7, OSGEPL1, CCDC6, FAM156B, CSNK1E, RRN3, TMEM131, PDE12, ONECUT2, UNC45A, ZBTB11,
DGKD, LYSMD2, NIPA2, ATAD3A, PDCD6, INO80E, NCOA2, AAGAB, STING1, DAGLA, ECD, AP1G1, IFIT2, SMN1, SMURF2, WDR45B, SLC35D4, CERKL, AKAP8L, STX12, YIPF4, RHNO1, DNAJC9, ADCY9, CNTNAP4,
AKAP1, FCGR2B, CDK7, APC2, SLC30A1, ARL5A, GET1, YY1AP1, DAPK1, SLC25A32, BAX, NUDT16L1, CTBP1, APH1A, MIS18A, PARP16, CKAP2L, USF2, ABR, IKBIP, TIMM29, ZSWIM3, ATXN7L3, TMEM161B, OAS2,
RTRAF, GOLM2, GOLGA4, CSNK2A3, PARD6G, EXTL3, NEIL3, TOR1B, MAP3K1, PIH1D1, MRPL47, ANO8, STK11IP, PRCP, ATP5PD, BAG5, ABCC10, RBM12B, BZW2, PEX13, NHLRC2, TWF1, GNL1, FNIP2, THOC6,
PIK3R3, COX7B, TICAM1, INSIG1, NEK9, PTAFR, GMEB2, FUT8, ATP6V1G1, TTC39C, ASL, PRDX5, NEU3, YAF2, RAPGEF6, MTX3, NSMCE2, RASGRP4, ELK3, TPTEP2-CSNK1E, AMH, TIPIN, DEGS1, KYNU, HPR,
ANAPC4, SGO2, MGAT4A, YJU2B, AMER1, TMTC4, RNF19A, TSPAN31, EAF2, MT1X, FAM162A, NAA38, SMAP1, PARL, PPARGC1B, POMP, OSTF1, RELT, PPP1R8, ACTR6, CPQ, ANXA1, NAA20, MAP3K4, BRCC3,
SIVA1, RNASE2, TBC1D10B, CHURC1-FNTB, AOAH, HIBCH, RBM25, VPS13B, CCDC127, NAPG, STAM2, TMEM87B, KCTD13, NFRKB, DNAH1, PHTF1, KIFC3, ELOA, PPP3CB, ZC3HAV1, FFAR2, AHNAK2, RAD54B, KLF16, SPSB1,
IER5, MEGF9, FCER2, BIN2, EMSY, SULT1A2, RIOX2, MRPL51, RIPK1, TFB2M, WDR70, RBIS, CCNE1, WDR55, IGHMBP2, TM9SF3, NDUFB5, DDX12P, SHPRH, NPL, CITED4, DDHD2, COG2, PLIN4, MRPL16,
ADGRA3, TIPE2, PTGES2, AGPAT5, UBL5, MRPS23, SFXN4, SEC61B, ATXN7, CRY2, ABCB8, IGSF8, ADAMTS9, STX3, RIN1, BEX2, RRP1, GSTCD, GBP1, MICU2, TRAF2, BAZ1A, APEX1, GBP2, SNX6,
RPAP3, STRN3, CNPPD1, BCKDHA, SAPCD2, KHDC4, DUS3L, PDCD10, RCN2, SEC24B, GMPR2, SNRPGP15, MIGA2, PIK3C2B, FCGR2C, TMEM120B, TECPR1, PIGB, ATP10D, CLASRP, DPH1, MAPK8, FAM32A, AHCYL2, NXPE3,
CWC22, PODXL2, HNRNPH2, CSNK2A1, BRD7, MPC2, MED23, PLRG1, ZNF507, EHD4, OTUB1, MFNG, GMEB1, SULT1A1, HSPA1A, HSD17B11, UBP1, RNF20, HABP4, TUBB4B, CCNJ, GLOD4, ZNF652, DEK, MRTFB,
WEE1, S1PR3, LAMTOR4, MCTS1, MCTP2, MRPS9, IRF2, UTP14C, DBT, LPCAT3, UBAP1, CAPN7, DNAAF5, CD180, ARSA, UBR1, HMOX1, ARGLU1, WDR24, DCAF17, NCOA1, BICD2, SDK1, EIF1AY, YRDC,
MRM2, DHRS7, KRAS, MYO7A, NAIP, SYNE3, ACACA, HEATR5A, ZBTB14, CYP4F3, MCEMP1, PTCD3, HP, MTHFS, DDX10, SULT1A3, SLC22A16, ISG15, HMOX2, CLCC1, CEP97, HIKESHI, KLHL42, POLR2D, CHRAC1,
RELCH, LYPLA1, FTSJ3, EIF2B1, TTC4, LSM7, TRAF5, CDK11A, PHF13, CUL2, EHD1, FLYWCH1, SH3BP1, CCL2, ESF1, PNMA1, PLSCR1, FUNDC1, GRPEL1, PRAM1, THEM6, NME2P1, LARP7, SNRPG, ZSCAN29,
BIN3, CGAS, ZNF385A, TIGD5, LRRC14, BRD3OS, NTPCR, CHTF18, PSPC1, ELAC2, CNTRL, SEPTIN2, ZNF655, TRIM65, SIRT1, TXNDC9, SAFB, TMEM126B, RPUSD4, PAM, UBE2F, SENP6, IGFBP4, YES1, DCUN1D3,
TMEM250, ZNF451, ECE1, ZNF202, NCKIPSD, CCDC51, ARHGAP23, MRFAP1, PDZD11, COQ8B, EGLN2, ADA, POLR1G, POLR1B, BEX1, LNX2, E2F3, GTF3C4, TENT5C, COG3, MRPS5, KIAA0586, TLR2, VPS18, SLC66A1,
RRM2B, TUBG1, ASB13, IKBKG, SFPQ, MED26, ZCCHC24, ZNF99, POLR3F, DCAF5, SLC12A9, KRABD3, UXT, CWC27, RNF168, CCDC69, MLC1, EEFSEC, DNAJC14, VRK1, NDE1, PMF1-BGLAP, INTS10, MLKL, CBX2,
RGL2, RRS1, BRD3, NLGN2, SLC2A1, FAM193A, RASA1, PTGES3, FUT7, ELK4, GNL3, ZNF367, SYNRG, ASNSD1, PMF1, CCP110, PEX2, NSA2, NIT2, AFTPH, MED18, EIF2S1, LIMD1, PYCR2, SCRIB,
UNC13B, MED30, MBD4, SCFD2, HEG1, NT5DC3, SH3GL1, TRANK1, CTSS, GGA3, NCAPH, RAD51C, BTBD9, ADAMTSL4, TCAIM, COQ7, ABCF2, INSIG2, TSEN34, RASAL3, PGGHG, PPP2CB, CLK2, NPHP4, IRF8,
SLC25A22, ARHGAP19, BRAT1, STRAP, EHMT1, RASSF4, ZNF208, CSF3R, TMEM69, GTSF1, VPS33A, TMX3, FCHO1, SULT1A4, ADAM17, MTMR1, MYDGF, HBP1, MCTP1, THOP1, RBAK, CHEK2, HACL2, PMM2, PIGX,
DFFB, TGFBR1, RRN3P2, SYMPK, SNX30, P4HA1, ENTPD4, SC5D, TBXAS1, ATP1B3, GAB3, ANKRD22, SASS6, LMAN2L, NET1, MRPL13, H2AC8, PDE8A, ACSS2, ARV1, DPH3P1, EEPD1, TIPE1, UTP14A, SUPT5H,
PRKAG1, YEATS4, TPRG1L, NME2, ACAA1, AP5S1, SMAD4, H2AC4, NDUFA9, NOP16, PIK3R5, ALCAM, IL16, N4BP1, RDH14, COIL, MPZL1, CKS2, FAM234B, POLR3D, MCFD2, TRIR, ZC3H12A, OXNAD1, MKKS,
FBXL19, GET4, ACAA2, SETD2, SLC35C1, CDC7, CCNB1, UTP18, MRPL44, FABP5, TSPO, CHUK, ERGIC1, ARPC5L, SPCS1, KNTC1, RPS6KA1, PHF10, MAP3K11, MPDU1, SMAD5, WBP2, ABCF2-H2BK1, KLHL8, PHRF1,
UTP3, XYLB, SUPT4H1, RTL6, TRMT44, METTL2A, RNASEL, NUBP2, MRPS11, ARID4A, ARHGAP33, GK5, ZRANB3, LMTK3, GOLM1, CPT2, CDCA4, VPS54, ZBTB33, ZMAT2, METAP1D, SLC25A33, PLD6, YEATS2, RIN3,
TDG, CUL3, ANKS1A, ZBTB9, ARHGAP21, CEBPB, DVL3, TAF5L, ALG12, UBE2K, MYO10, MRPL10, CAMSAP1, CDK11B, STIM1, TBCC, TGIF1, MZT2A, PANK2, FBRS, OLIG1, FAM78A, RCAN3, WDR75, ZPR1,
TSPAN14, FH, U2AF2, RNASE3, PLTP, TAFAZZIN, GDF11, MB21D2, RAB11FIP2, PGM2, HIBADH, ARL1, ENSA, STIM2, DHX33, SMIM11, DHX35, ZFYVE27, CHKB, TEPSIN, ITSN1, GPAT3, DDX11, ZNF12, NDUFAF7,
EIPR1, GTF3C6, OGFRL1, ACTR5, NCOA6, LAT, MTERF1, DPM1, MTA3, NANS, RSF1, ATE1, STK40, HIVEP2, NUP42, PWWP3A, ATP11C, ATP5MK, PANK1, YDJC, SLC41A1, CD33, IMPACT, MRPL45, DDX11L8,
KLHL18, RB1CC1, RARG, PIDD1, FCGR1A, USP3, GLCE, CPSF4

Study: PMC8488223
